POU6F1 (POU class 6 homeobox 1)
Homo sapiens, ChEA3, Enrichr query co-occurrence library

Content: the 300 genes that most often appear with the factor in gene lists submitted for enrichment analysis

Co-occurring genes (297):
BHLHE40, EGR1, NCOA3, FOS, CHD6, PKN1, HHAT, PTP4A3, NFIX, HOOK2, PLPPR3, ANK1, DPYSL2, PDPK1, PXDN, RORA, DDR2, HECA, DLEC1, BACH2, LRIG1, MRTFA, SATB1, ABCA1, CELSR1,
HIVEP2, KLF9, JUN, TXNIP, ETS1, DUSP12, CACNA1A, FOSL2, TSC22D3, AURKB, CBX7, TINAGL1, ATF3, SORL1, NFIC, THRA, TEF, SMIM29, ITM2C, DDIT4, ZBTB4, FBXO32, HOOK1, NAV2, TNS1,
NFIB, CDKN1A, BCL6, SERPINB8, KLF4, SYNPO, MLF2, KLF2, AHNAK, GC, MGLL, CTDSP2, GSN, BTG2, PIK3IP1, DCLK1, CCND2, PLXNA2, NFIA, GAS7, MEF2C, NDRG1, SYNE1, C1D, TLE2,
JUNB, KIF21B, LRP4, PRKCSH, NR1D1, NAV1, CADPS2, EPAS1, FOXO1, NR4A1, ETV5, ZBTB16, ABLIM1, IGFBP4, PLXND1, FGFR1, TRIB2, PLXDC1, FOXP1, VEGFA, IGFBP5, RASGRP1, GABBR1, HIVEP3, MELTF,
ITPR1, PGAP3, PDE4D, DHRS3, ADGRL1, MEF2D, PBX1, ARID5B, SETBP1, TIMP2, CHEK2, LTBP4, ADARB1, CHD3, ATXN1, TGFBR3, PIGU, EBF1, MAFB, RUSC2, SGK1, NR4A2, PDE2A, PRNP, ID3,
BCL11A, NCOR2, IRS2, ADCY1, ATP2B4, LPAR1, TTC28, EGR2, MAPT, TCF7L2, IRF1, DUSP6, NR1D2, RARG, ARRB1, NR3C2, C1QTNF1, ZBTB20, TRAF3, SMAD3, YPEL2, STXBP1, CORO2B, ATP9A, RAP1GAP2,
CAMK2N1, PITPNM2, FADS1, PIK3R1, TSC22D1, EPHX1, CXCL10, CITED2, ENO2, LIFR, RXRA, AFF3, BMF, RAB6B, MXI1, MCF2L, CLU, TCF7, ID2, SOX4, SGK3, SH3PXD2A, RGS2, MLLT6, ZFP36L1,
CKB, YPEL3, SPOCK2, ARL4C, PDGFA, ZFHX3, ZMIZ1, SIRPA, CCND1, MAF, CXCR4, LTBP2, JUND, GADD45B, LEF1, FSCN1, MRAS, SLC43A2, IQSEC1, RARA, COLEC11, SDC3, PFKFB3, TGM2, SCN1B,
SEMA7A, COL1A1, RHOB, KLHL24, PTPRS, THBS1, SRGAP3, PLAGL1, GATD3, NEDD4L, ARHGEF10L, DIXDC1, PMEPA1, PDZD2, PDE4A, TNS3, TNS2, MXD4, PRICKLE1, GDF15, VSIG2, ZFP36, TGFBR2, ZHX2, ETS2,
SOCS3, PLEKHA6, MEIS2, JDP2, KLF6, KLF12, KALRN, CSF1, PPARGC1A, LPL, SOCS2, DAB2IP, MITF, RETREG1, PTPRF, KLF13, IFIT3, DGKZ, AGRN, ADGRG1, NRP1, ARHGAP26, DPYSL3, BCL3, PER2,
SERPINE2, BCL2, ID1, MTUS1, PLK2, MYC, CACNB3, FZD9, TIMP3, KCTD12, EEIG1, FRMD4A, NOTCH1, S1PR1, IRF7, VLDLR, GSE1, HSPG2, PCDHB16, KDM6B, ZEB2, FOSB, ANK3, ST6GAL1, ABCG1,
FLNB, COL5A1, PTCH1, CALCOCO1, CELF2, FCGRT, EGR3, CIRBP, RASGRP2, DST, NPPC, AKAP12, PRKCA, TANC2, ST3GAL1, ADCY9, IRS1, NR4A3, CCNG2, VAMP2, CEBPD, NFATC1
